# Sirt1

Organism: Rattus norvegicus
Source: miEAA, miRTarBase mature

microRNAs (6):
- rno-miR-140-5p
- rno-miR-34a-5p
- rno-miR-138-5p
- rno-miR-93-5p
- rno-miR-9a-5p
- rno-miR-200a-3p
